# Lung Diseases, Obstructive

Organism: Homo sapiens
Source: DisGeNET, all sources
Class: Disease or Syndrome

Score 0.3 or more (3):
CCNO, NR3C1, FOXF1

Score 0.1 to 0.3 (45):
- APC (APC regulator of Wnt signaling pathway)
- DNAH5 (dynein axonemal heavy chain 5)
- DNASE1L3 (deoxyribonuclease 1L3)
- DRC4 (dynein regulatory complex subunit 4)
- GLA (galactosidase alpha)
- MGP (matrix Gla protein)
- RPGR (retinitis pigmentosa GTPase regulator)
- SPAG1 (sperm associated antigen 1)
- OFD1 (OFD1 centriole and centriolar satellite protein)
- DNAH11 (dynein axonemal heavy chain 11)
- DNAAF11 (dynein axonemal assembly factor 11)
- DNAH1 (dynein axonemal heavy chain 1)
- DNAI1 (dynein axonemal intermediate chain 1)
- STK36 (serine/threonine kinase 36)
- NME8 (NME/NM23 family member 8)
- ZMYND10 (zinc finger MYND-type containing 10)
- HYDIN (HYDIN axonemal central pair apparatus protein)
- DNAAF5 (dynein axonemal assembly factor 5)
- CCDC40 (coiled-coil domain 40 molecular ruler complex subunit)
- ODAD2 (outer dynein arm docking complex subunit 2)
- DNAAF2 (dynein axonemal assembly factor 2)
- CFAP298 (cilia and flagella associated protein 298)
- DNAI2 (dynein axonemal intermediate chain 2)
- ODAD4 (outer dynein arm docking complex subunit 4)
- DNAL1 (dynein axonemal light chain 1)
- RSPH3 (radial spoke head 3)
- CFAP300 (cilia and flagella associated protein 300)
- DRC2 (dynein regulatory complex subunit 2)
- RSPH1 (radial spoke head component 1)
- DRC1 (dynein regulatory complex subunit 1)
- ODAD1 (outer dynein arm docking complex subunit 1)
- LRRC56 (leucine rich repeat containing 56)
- ODAD3 (outer dynein arm docking complex subunit 3)
- DNAAF1 (dynein axonemal assembly factor 1)
- DNAAF6 (dynein axonemal assembly factor 6)
- DNAAF4 (dynein axonemal assembly factor 4)
- RSPH9 (radial spoke head component 9)
- GAS2L2 (growth arrest specific 2 like 2)
- COPD (Pulmonary disease, chronic obstructive, severe early-onset)
- CCDC39 (coiled-coil domain 39 molecular ruler complex subunit)
- MCIDAS (multiciliate differentiation and DNA synthesis associated cell cycle protein)
- RSPH4A (radial spoke head component 4A)
- DNAAF3 (dynein axonemal assembly factor 3)
- DNAJB13 (DnaJ heat shock protein family (Hsp40) member B13)
- DNAAF19 (dynein axonemal assembly factor 19)

Score below 0.1, mostly text-mined (56):
SERPINA1 CFTR SERPINA3 ADRB2 CRP GCG GLP1R IL1A IL1B SCNN1B TNF A2M ACTG1 ACTG2 ALPI ALPP CAT CD47 CHRNA3 COL4A5 CX3CR1 ELN FLNA CXCR3 HDAC2
IAPP IL17A LCN1 LTC4S MBL2 MMP1 MUC5AC P2RX3 PDE4A CX3CL1 SFTPB SFTPC SFTPD SCGB1A1 GPR68 FHL5 ACOT7 FEV SLC2A10 MAGT1 TSLP BMF SLC26A9 DNAH14 ACTBL2
MIR106B POTEKP POTEM SFTPA1 MUC5B SFTPA2

UMLS: C0600260
